Organism: Candida dubliniensis CD36
Source: Gene Ontology annotations
Aspect: molecular function
Evidence codes: IEA electronic annotation

Genes annotated directly: enables, IEA (27):
ALK2, ALK3-A, ALK6, ALK8, CAT1, CCP1, CD36_01890, CD36_17020, CD36_44030, CD36_46510, CD36_51470, CD36_51480, CYB2, CYB5, CYC1, CYP52A5, CYT1, DIT2, ECM17, ERG11, ERG5, OLE1, OSM2, SCS7, YHB1,
YHB4, YHB5

GO term: heme binding
Binding to a heme, a compound composed of iron complexed in a porphyrin (tetrapyrrole) ring.
Identifier: GO:0020037
Synonyms: haem binding
Parent terms: is a tetrapyrrole binding
